Organism: Homo sapiens
Source: Human Phenotype Ontology gene annotations

Genes with this phenotype in their diseases (2):
- IVNS1ABP (influenza virus NS1A binding protein): immunodeficiency 70 (OMIM:618969)
- LCK (LCK proto-oncogene, Src family tyrosine kinase): severe combined immunodeficiency due to LCK deficiency (OMIM:615758, 1/1)

Phenotype: Retinal vasculitis
Inflammation of retinal blood vessels as manifested by perivascular sheathing or cuffing, vascular leakage and/or occlusion. It can affect veins, arteries or both.
Identifier: HP:0025188
Parent terms: is a Abnormal retinal vascular morphology
